Organism: Rattus norvegicus
Source: Gene Ontology annotations
Aspect: biological process
Evidence codes: IDA direct assay

Genes annotated directly (1):
- Cck (cholecystokinin): involved in, IDA PMID:11964411

GO term: positive regulation of pancreatic amylase secretion by cholecystokinin signaling pathway
A cholecystokinin signaling pathway that results in positive regulation of pancreatic amylase secretion.
Identifier: GO:1902279
Synonyms: CCK-induced amylase release in pancreatic cell; CCK-mediated pancreatic amylase secretion; CCK-stimulated pancreatic amylase release; cholecystokinin-mediated pancreatic amylase secretion; up regulation of pancreatic amylase secretion by cholecystokinin signaling pathway; up-regulation of pancreatic amylase secretion by cholecystokinin signaling pathway
Parent terms: is a cholecystokinin signaling pathway; is a positive regulation of pancreatic amylase secretion
